Regulator (lncRNA or gene): DDX11-AS1 (DDX11 antisense RNA 1)
Species: Homo sapiens
Database: LncTarD

Positively regulated targets (5):
- SEC11A (SEC11 homolog A, signal peptidase complex subunit): Gastric cancer, ceRNA(miR-873-5p), cancer progression(+); PMID 32054332
- IRS1 (insulin receptor substrate 1): Gastric cancer, ceRNA(miR-326), cancer progression(-); PMID 32772230
- CDK6 (cyclin dependent kinase 6): Urinary bladder cancer, ceRNA(miR-499b-5p), cancer progression(+); PMID 32772230
- DDX11 (DEAD/H-box helicase 11): Osteosarcoma, ceRNA(miR-873-5p), tumorigenesis(+); Osteosarcoma, ceRNA(miR-873-5p), cell proliferation(+);cell metastasis(+);epithelial to mesenchymal transition(+); PMID 32772230, 32014424
- CLDN7 (claudin 7): Colorectal cancer, ceRNA(miR-873), cell proliferation(+);cell migration(+);cell invasion(+);apoptosis process(-); PMID 31298324

Negatively regulated targets (1):
- LATS2 (large tumor suppressor kinase 2): Hepatocellular carcinoma, epigenetic regulation, cell growth(+);cell invasion(+); PMID 31097223
